# ACPP

Organism: Homo sapiens
Source: Harmonizome dataset Pathway Commons Protein-Protein Interactions
Set type: interacting protein
Association: protein-protein associations from low-throughput or high-throughput protein-protein interaction data
Measurement: association by data aggregation

acid phosphatase, prostate. This gene encodes an enzyme that catalyzes the conversion of orthophosphoric monoester to alcohol and orthophosphate. It is synthesized under androgen regulation and is secreted by the epithelial cells of the prostate gland. An alternatively spliced transcript variant encoding a longer isoform has been found for this gene. This isoform contains a transmembrane domain and is localized in the plasma membrane-endosomal-lysosomal pathway. [provided by RefSeq, Sep 2008] (NCBI Entrez Gene Database, 55)

Genes (21):
- FN1 (fibronectin 1)
- OR5H6 (olfactory receptor family 5 subfamily H member 6)
- IGKC (immunoglobulin kappa constant)
- KRT1 (keratin 1)
- UBC (ubiquitin C)
- APOA1 (apolipoprotein A1)
- ERBB2 (erb-b2 receptor tyrosine kinase 2)
- CTR9 (CTR9 component of Paf1/RNA polymerase II complex)
- ONECUT1 (one cut homeobox 1)
- C3 (complement C3)
- IGHM (immunoglobulin heavy constant mu)
- MAPK1 (mitogen-activated protein kinase 1)
- KRT9 (keratin 9)
- APOL1 (apolipoprotein L1)
- PAPPA (pappalysin 1)
- SHBG (sex hormone binding globulin)
- BAZ1B (bromodomain adjacent to zinc finger domain 1B)
- HBB (hemoglobin subunit beta)
- RUNX1 (RUNX family transcription factor 1)
- IGHG1 (immunoglobulin heavy constant gamma 1 (G1m marker))
- TIAM1 (TIAM Rac1 associated GEF 1)

Link: http://www.ncbi.nlm.nih.gov/gene/55
